Organism: Homo sapiens
Source: miEAA, miRPathDB GO Molecular function mature

microRNAs (1):
- hsa-miR-148a-3p

microRNA set: sphingosine-1-phosphate receptor activity
